Gingivitis
Homo sapiens, Enrichr library GeDiPNet 2023

Set type: genes associated with a disease
Resource: http://gedipnet.bicnirrh.res.in/

Genes (26):
CYBB, NCF2, SAMD9, B4GALT7, TCIRG1, NCF4, TSC2, NCF1, CTSC, CYBC1, SRP54, ALMS1, KRT6A, ELANE, CYBA, CD40LG, PLG, TSC1, GFI1, LYST, OCRL, FERMT1, SLC6A19, ITGB2, STAT3,
COL3A1
